microRNA set: blastocyst development (GO:0001824)
Species: Homo sapiens
Database: miEAA, GO Annotations indirect mature

microRNAs (69):
- hsa-miR-2110
- hsa-miR-128-3p
- hsa-miR-29c-3p
- hsa-miR-412-3p
- hsa-miR-4667-3p
- hsa-miR-767-5p
- hsa-miR-4458
- hsa-miR-155-5p
- hsa-miR-499b-5p
- hsa-miR-93-3p
- hsa-miR-6756-3p
- hsa-let-7e-5p
- hsa-miR-3150a-3p
- hsa-miR-98-5p
- hsa-miR-450a-2-3p
- hsa-miR-3148
- hsa-miR-29b-3p
- hsa-miR-122-5p
- hsa-miR-607
- hsa-miR-4655-5p
- hsa-miR-124-3p
- hsa-miR-3978
- hsa-let-7b-5p
- hsa-miR-3927-3p
- hsa-miR-4500
- hsa-miR-6124
- hsa-miR-186-5p
- hsa-miR-6810-5p
- hsa-miR-145-5p
- hsa-miR-484
- hsa-miR-4650-3p
- hsa-miR-335-5p
- hsa-miR-1910-5p
- hsa-miR-4736
- hsa-miR-5682
- hsa-miR-203b-3p
- hsa-miR-7158-3p
- hsa-miR-877-5p
- hsa-miR-92a-1-5p
- hsa-let-7d-5p
- hsa-miR-504-3p
- hsa-miR-516b-5p
- hsa-miR-1470
- hsa-miR-34a-5p
- hsa-let-7i-5p
- hsa-miR-6754-3p
- hsa-miR-455-3p
- hsa-miR-212-5p
- hsa-miR-4450
- hsa-let-7g-5p
- hsa-miR-24-3p
- hsa-miR-570-3p
- hsa-let-7a-5p
- hsa-miR-6734-3p
- hsa-miR-1207-5p
- hsa-miR-3127-3p
- hsa-let-7c-5p
- hsa-miR-6763-5p
- hsa-miR-202-3p
- hsa-miR-7150
- hsa-miR-29a-3p
- hsa-miR-642a-5p
- hsa-miR-196a-5p
- hsa-miR-6857-5p
- hsa-miR-4763-3p
- hsa-miR-6871-3p
- hsa-miR-6831-5p
- hsa-let-7f-5p
- hsa-miR-296-3p
